Organism: Caenorhabditis elegans
Source: WormEnrichr library GO Molecular Function AutoRIF
Set type: genes linked to the term through PubMed papers that mention both

Genes (74):
- unc-77 (Sodium leak channel NALCN)
- egl-4 (cGMP-dependent protein kinase;cGMP-dependent protein kinase egl-4)
- grk-2 (G protein-coupled receptor kinase 2)
- unc-49 (Gamma-aminobutyric acid receptor subunit beta;Neur_chan_memb domain-containing protein;Neurotransmitter-gated ion-channel ligand-binding domain-containing protein;Neurotransmitter-gated ion-channel transmembrane domain-containing protein;uncharacterized protein)
- daf-6 (SSD domain-containing protein)
- egl-19 (Voltage-dependent L-type calcium channel subunit alpha)
- str-2 (Serpentine receptor class r-10)
- drp-1 (Dynamin-1-like protein drp-1)
- F46C5.9 (WD_REPEATS_REGION domain-containing protein)
- unc-8 (Degenerin unc-8)
- did-2 (Charged multivesicular body protein 1b)
- del-3 (DEgenerin Like)
- glc-2 (Glutamate-gated chloride channel subunit beta)
- ocr-4 (Ion transport domain-containing protein)
- cup-5 (Polycystin cation channel PKD1/PKD2 domain-containing protein)
- lit-1 (Serine/threonine kinase NLK)
- igdb-2 (Ig-like and fibronectin type-III domain-containing protein 2)
- nmy-2 (Myosin-11)
- gpa-7 (Guanine nucleotide-binding protein alpha-7 subunit)
- inx-6 (Innexin-6)
- ttx-7 (Inositol monophosphatase ttx-7)
- unc-38 (Acetylcholine receptor subunit alpha-type unc-38)
- unc-55 (Nuclear hormone receptor unc-55)
- tax-2 (Cyclic nucleotide-binding domain-containing protein)
- gtl-1 (TRPM SLOG domain-containing protein)
- mrp-4 (Multidrug resistance-associated protein 1)
- cav-1 (Caveolin;Caveolin-1)
- poml-1 (PON (paraoxonase) and MEC-6 Like)
- mec-10 (Degenerin mec-10)
- osm-9 (Ion transport domain-containing protein)
- daf-7 (Dauer larva development regulatory growth factor daf-7)
- mec-19 (uncharacterized protein)
- ego-2 (BRO1 domain-containing protein)
- unc-43 (Calcium/calmodulin-dependent protein kinase II association-domain domain-containing protein;Calcium/calmodulin-dependent protein kinase type II)
- csq-1 (Calsequestrin)
- twk-7 (TWiK family of potassium channels protein 7)
- avr-14 (Ig-like domain-containing protein;Neurotransmitter-gated ion-channel ligand-binding domain-containing protein)
- goa-1 (Guanine nucleotide-binding protein G(o) subunit alpha)
- ccpp-1 (Cytosolic carboxypeptidase 1)
- alfa-1 (ALS/FTD Associated gene homolog)
- dop-2 (Dopamine receptor 2)
- lgc-53 (Neur_chan_memb domain-containing protein)
- unc-2 (Voltage-dependent calcium channel type A subunit alpha-1)
- tax-4 (Cyclic nucleotide-gated channel)
- rol-6 (Cuticle collagen rol-6)
- slo-2 (RCK N-terminal domain-containing protein)
- cbs-2 (Putative cystathionine beta-synthase cbs-2)
- che-3 (Cytoplasmic dynein 2 heavy chain 1)
- del-7 (Acid-sensing ion channel 1-like)
- mec-4 (Degenerin mec-4)
- trpa-1 (Ion transport domain-containing protein;Transient receptor potential cation channel subfamily A member 1 homolog)
- mod-5 (Transporter)
- alx-1 (Apoptosis-linked gene 2-interacting protein X 1)
- daf-16 (Forkhead box protein O)
- nmy-1 (Myosin-11)
- unc-68 (Ryanodine receptor)
- lgc-34 (Neurotransmitter-gated ion-channel ligand-binding domain-containing protein)
- kvs-1 (BTB domain-containing protein)
- npp-11 (Nsp1_C domain-containing protein)
- glc-1 (Glutamate-gated chloride channel alpha)
- mec-6 (Mechanosensory abnormality protein 6)
- nca-2 (Ion transport domain-containing protein)
- tax-6 (Serine/threonine-protein phosphatase 2B catalytic subunit)
- ttll-11 (Tubulin polyglutamylase ttll-11)
- usp-50 (ubiquitinyl hydrolase 1)
- dop-3 (Dopamine receptor 3)
- skn-1 (BZIP domain-containing protein;Protein skinhead-1)
- kcnl-2 (Calmodulin-binding domain-containing protein)
- gpa-3 (Guanine nucleotide-binding protein alpha-3 subunit)
- bus-8
- avr-15 (Ig-like domain-containing protein;Neurotransmitter-gated ion-channel transmembrane domain-containing protein)
- unc-7 (Innexin;Innexin unc-7)
- egl-8 (1-phosphatidylinositol 4,5-bisphosphate phosphodiesterase;1-phosphatidylinositol 4,5-bisphosphate phosphodiesterase beta egl-8;Phosphoinositide phospholipase C)
- snx-1 (PX domain-containing protein)

Set: channel activity (GO:0015267)
